# inner nurse cell ring canal rim

Organism: Drosophila melanogaster
Source: Alliance of Genome Resources curated wild-type expression

Electron dense inner rim of a nurse cell ring canal.

Genes expressed here (1):
- cher (cheerio): (oogenesis, immunohistochemistry) PMID:10556087; (adult stage, immunohistochemistry) PMID:10556087

Identifier: FBbt:00004881
Parent terms: is a nurse cell ring canal rim
